Organism: Mus musculus
Source: miEAA, NPInter mature

microRNAs (11):
- mmu-miR-181a-5p
- mmu-miR-181b-5p
- mmu-miR-181c-5p
- mmu-miR-181d-5p
- mmu-miR-290a-5p
- mmu-miR-292a-5p
- mmu-miR-293-5p
- mmu-miR-329-3p
- mmu-miR-362-5p
- mmu-miR-542-3p
- mmu-miR-874-3p

microRNA set: Arhgef2
